NONHSAG032397
Homo sapiens, miEAA, NPInter mature

microRNAs (21):
hsa-miR-141-3p, hsa-miR-532-3p, hsa-miR-339-5p, hsa-miR-4458, hsa-miR-200a-5p, hsa-miR-670-5p, hsa-miR-1197, hsa-miR-33b-3p, hsa-miR-330-3p, hsa-miR-214-5p, hsa-miR-7-2-3p, hsa-miR-431-5p, hsa-miR-196b-3p, hsa-miR-211-3p, hsa-miR-204-3p, hsa-miR-1224-3p, hsa-miR-23c, hsa-miR-3681-3p, hsa-miR-216a-3p, hsa-miR-33a-3p, hsa-miR-202-3p
